obsolete serotonin transport
Xenopus tropicalis, Gene Ontology annotations

OBSOLETE. The directed movement of serotonin into, out of or within a cell, or between cells, by means of some agent such as a transporter or pore. Serotonin (5-hydroxytryptamine) is a monoamine neurotransmitter occurring in the peripheral and central nervous systems.

Identifier: GO:0006837
Aspect: biological process
Evidence codes: IEA electronic annotation

Genes annotated directly (2):
- slc18a2 (solute carrier family 18 member A2): acts upstream of or within, IEA
- slc18a3 (solute carrier family 18 (vesicular acetylcholine transporter), member 3): acts upstream of or within, IEA
